sacc
Homo sapiens, Harmonizome dataset GeneRIF Biological Term Annotations

Set type: biological term
Association: gene-biological term associations from literature-supported statements describing functions of genes
Measurement: association by literature curation

Genes (8):
- CTSD (cathepsin D)
- CCN1 (cellular communication network factor 1)
- BSG (basigin (Ok blood group))
- EZR (ezrin)
- ILK (integrin linked kinase)
- PTK2 (protein tyrosine kinase 2)
- PXN (paxillin)
- PTEN (phosphatase and tensin homolog)
